Organism: Mus musculus
Source: miEAA, GO Annotations indirect mature

microRNAs (31):
- mmu-miR-541-5p
- mmu-miR-344e-3p
- mmu-miR-1192
- mmu-miR-669n
- mmu-miR-129-5p
- mmu-miR-128-3p
- mmu-miR-297a-5p
- mmu-miR-344d-3p
- mmu-miR-758-3p
- mmu-miR-743a-3p
- mmu-miR-410-3p
- mmu-miR-592-5p
- mmu-miR-324-3p
- mmu-miR-875-3p
- mmu-miR-7b-5p
- mmu-miR-136-5p
- mmu-miR-34b-5p
- mmu-miR-149-5p
- mmu-miR-743b-3p
- mmu-miR-345-3p
- mmu-miR-24-3p
- mmu-miR-495-3p
- mmu-miR-297b-5p
- mmu-miR-466l-3p
- mmu-miR-181a-5p
- mmu-miR-703
- mmu-miR-27b-3p
- mmu-miR-30e-5p
- mmu-miR-297c-5p
- mmu-miR-340-5p
- mmu-miR-27a-3p

microRNA set: neuron cell-cell adhesion (GO:0007158)
